Organism: Candida dubliniensis CD36
Source: Gene Ontology annotations
Aspect: biological process
Evidence codes: IEA electronic annotation

Genes annotated directly (2):
- CD36_72380 (bifunctional diacylglycerol cholinephosphotransferase/ethanolaminephosphotransferase): acts upstream of or within, IEA
- PLD1 (phospholipase D): acts upstream of or within, IEA

GO term: phosphatidic acid biosynthetic process
The chemical reactions and pathways resulting in the formation of phosphatidic acid, any derivative of glycerol phosphate in which both the remaining hydroxyl groups of the glycerol moiety are esterified with fatty acids.
Identifier: GO:0006654
Synonyms: phosphatidate biosynthesis; phosphatidic acid anabolism; phosphatidic acid biosynthesis; phosphatidic acid formation; phosphatidic acid synthesis
Parent terms: is a phosphatidic acid metabolic process; is a glycerophospholipid biosynthetic process
